Organism: Xenopus tropicalis
Source: Alliance of Genome Resources disease annotations
Evidence codes: IEA electronic annotation

Associated genes (5):
- kcnj10 (potassium inwardly rectifying channel subfamily J member 10): implicated via orthology, IEA based on KCNJ10 (Hsa), Kcnj10 (Mmu)
- kcnj4 (potassium inwardly rectifying channel subfamily J member 4): implicated via orthology, IEA based on Irk2 (Dme)
- kcnj14 (potassium inwardly rectifying channel subfamily J member 14): implicated via orthology, IEA based on Irk2 (Dme)
- kcnj2 (potassium inwardly rectifying channel subfamily J member 2): implicated via orthology, IEA based on Irk2 (Dme)
- kcnj12 (potassium inwardly rectifying channel subfamily J member 12): implicated via orthology, IEA based on Irk2 (Dme)

Disease: EAST syndrome
A syndrome characterized by seizures, sensorineural deafness, ataxia, mental retardation, and electrolyte imbalance and has material basis in homozygous or compound heterozygous mutation in the KCNJ10 gene on chromosome 1q23.
Identifier: DOID:0060484
Synonyms: epilepsy, ataxia, sensorineural deafness and tubulopathy; seizures, sensorineural deafness, ataxia, intellectual disability, and electrolyte imbalance syndrome; seizures, sensorineural deafness, ataxia, mental retardation and electrolyte imbalance; SESAMES; SeSAME syndrome
Parent terms: is a autosomal recessive disease; is a sensorineural hearing loss; is a intellectual disability; is a visual epilepsy; is a syndrome
